Organism: Homo sapiens
Source: Harmonizome dataset GO Biological Process Annotations 2015
Set type: biological process

Genes (76):
DEAF1, SCRIB, PRKACA, BMP4, SETD2, ARHGAP35, KDM6A, STIL, ADM, FZD3, PHACTR4, ARID1A, GRHL3, PRKACB, ZEB2, MED12, APAF1, ENAH, RARA, SEC24B, TGIF1, TRAF6, OPA1, BCL10, PAX3,
PLXNB2, BBS4, FZD6, NOG, IFT57, SHROOM3, KAT2A, SEMA4C, HECTD1, GLMN, VASP, RARG, ZIC5, WNT5A, KIF20B, TSC1, LRP6, SKI, ZIC2, SALL4, FUZ, DVL2, CECR2, DLC1, VANGL2,
IFT122, PTK7, PRICKLE1, IFT172, PFN1, LMO4, ALX1, SUFU, CELSR1, SALL1, TEAD2, TRIM71, TBXT, GRHL2, TSC2, COBL, SFRP2, ROCK2, PTCH1, SFRP1, NCKAP1, PAX2, TULP3, LHX2, LIAS,
TWIST1

Gene list: neural tube closure
The last step in the formation of the neural tube, where the paired neural folds are brought together and fuse at the dorsal midline. (Gene Ontology, GO_0001843)
Link: http://amigo.geneontology.org/amigo/term/GO:0001843
